Organism: Homo sapiens
Source: singleCellBase
Tissue: Gut

Markers, PMID 32060101 (4):
CCR7, CD83, ID2, IL7R

Markers, PMID 32060101 (6):
CD83, CLEC4C, HLA-DQA2, ID2, IL3RA, IRF4

Markers, PMID 32060101 (4):
ID2 CD83 CLEC4C IRF4

Cell type: Dendritic cells, Gut
Subtypes: Activated dendritic cells
Papers: Single-Cell Genomic Characterization Reveals the Cellular Reprogramming of the Gastric Tumor Microenvironment
